Organism: Caenorhabditis elegans
Source: WormBase phenotype annotations

Genes whose perturbation gives this phenotype (64):
- 21ur-13027 (ncRNA): (allele) WBPaper00043908
- 21ur-14100 (ncRNA): (allele) WBPaper00043908
- 21ur-2262 (ncRNA): (allele) WBPaper00043908
- 21ur-4260 (ncRNA): (allele) WBPaper00043908
- 21ur-4646 (ncRNA): (allele) WBPaper00043908
- 21ur-5158 (ncRNA): (allele) WBPaper00043908
- 21ur-7268 (ncRNA): (allele) WBPaper00043908
- 21ur-8078 (ncRNA): (allele) WBPaper00043908
- C01G10.20: (allele) WBPaper00043908
- C25D7.19: (allele) WBPaper00043908
- cat-2 (Biopterin-dependent aromatic amino acid hydroxylase family profile domain-containing protein;Tyrosine 3-monooxygenase): (allele) WBPaper00043908
- egl-1 (Programmed cell death activator egl-1): (allele) WBPaper00043908
- egl-13 (HMG box domain-containing protein;Transcription factor egl-13): (allele) WBPaper00043908
- egl-14: (allele) WBPaper00043908
- egl-18 (Putative transcription factor egl-18): (allele) WBPaper00043908
- egl-19 (Voltage-dependent L-type calcium channel subunit alpha): (allele) WBPaper00043908
- egl-21 (Carboxypeptidase E): (allele) WBPaper00043908
- egl-23 (Potassium channel domain-containing protein): (allele) WBPaper00043908
- ets-10 (ETS class transcription factor): (allele) WBPaper00043908
- F55A8.7: (allele) WBPaper00043908
- flp-20 (FMRF-Like Peptide): (allele) WBPaper00043908
- gly-2 (Alpha-1,6-mannosylglycoprotein 6-beta-N-acetylglucosaminyltransferase): (allele) WBPaper00043908
- goa-1 (Guanine nucleotide-binding protein G(o) subunit alpha): (allele) WBPaper00043908
- gpa-10 (Guanine nucleotide-binding protein alpha-10 subunit): (allele) WBPaper00043908
- gpa-9 (Guanine nucleotide-binding protein alpha-9 subunit): (allele) WBPaper00043908
- jnk-1 (Stress-activated protein kinase jnk-1): (allele) WBPaper00043908
- nlp-1 (Neuropeptide-like protein 1): (allele) WBPaper00043908
- nlp-3 (Neuropeptide-Like Protein): (allele) WBPaper00043908
- npr-20 (Thyrotropin-releasing hormone receptor): (allele) WBPaper00043908
- osm-9 (Ion transport domain-containing protein): (allele) WBPaper00043908
- pkc-1 (Protein kinase C;Protein kinase C-like 1B): (allele) WBPaper00043908
- rab-3 (Ras-related protein Rab-3): (allele) WBPaper00043908
- scc-2 (Nipped-B-like protein scc-2): (allele) WBPaper00043908
- sma-2 (Dwarfin sma-2;MH2 domain-containing protein): (allele) WBPaper00043908
- sma-3 (Dwarfin sma-3): (allele) WBPaper00043908
- syg-2 (Nephrin;Synaptogenesis protein syg-2): (allele) WBPaper00043908
- T10A3.2 (ncRNA): (allele) WBPaper00043908
- T10A3.5 (ncRNA): (allele) WBPaper00043908
- trp-4 (Ion transport domain-containing protein): (allele) WBPaper00043908
- trpa-2 (Ion_trans domain-containing protein): (allele) WBPaper00043908
- unc-1 (Band 7 domain-containing protein;Protein unc-1): (allele) WBPaper00043908
- unc-10 (Rab-3-interacting molecule unc-10): (allele) WBPaper00043908
- unc-101 (AP-1 complex subunit mu-1-I;MHD domain-containing protein): (allele) WBPaper00043908
- unc-103 (Cyclic nucleotide-binding domain-containing protein;Potassium voltage-gated channel unc-103): (allele) WBPaper00043908
- unc-104 (Kinesin-like protein unc-104): (allele) WBPaper00043908
- unc-116 (Kinesin heavy chain): (allele) WBPaper00043908
- unc-122 (Olfactomedin-like domain-containing protein): (allele) WBPaper00043908
- unc-14 (RUN domain-containing protein): (allele) WBPaper00043908
- unc-18 (Acetylcholine regulator unc-18): (allele) WBPaper00043908
- unc-2 (Voltage-dependent calcium channel type A subunit alpha-1): (allele) WBPaper00043908
- unc-26 (Synaptojanin): (allele) WBPaper00043908
- unc-3 (Transcription factor unc-3): (allele) WBPaper00043908
- unc-31 (Calcium-dependent secretion activator): (allele) WBPaper00043908
- unc-32 (V-type proton ATPase 116 kDa subunit a 1): (allele) WBPaper00043908
- unc-38 (Acetylcholine receptor subunit alpha-type unc-38): (allele) WBPaper00043908
- unc-4 (Homeobox protein unc-4): (allele) WBPaper00043908
- unc-42 (Homeobox protein unc-42): (allele) WBPaper00043908
- unc-44 (AO66 ankyrin;Ankyrin-2;Trans-sialidase;UNC-44;ZU5 domain-containing protein): (allele) WBPaper00043908
- unc-55 (Nuclear hormone receptor unc-55): (allele) WBPaper00043908
- unc-60 (Actin-depolymerizing factor 2): (allele) WBPaper00043908
- unc-63 (Acetylcholine receptor subunit alpha-type unc-63): (allele) WBPaper00043908
- unc-7 (Innexin;Innexin unc-7): (allele) WBPaper00043908
- unc-76 (MitMem_reg domain-containing protein;UNC-76): (allele) WBPaper00043908
- unc-77 (Sodium leak channel NALCN): (allele) WBPaper00043908

Further genes annotated to more specific terms (179):
21ur-11728, 21ur-14233, acc-4, acd-2, acd-5, acr-10, acr-11, acr-15, acr-18, acr-19, acr-2, acr-21, acr-3, acr-6, acr-9, asic-1, bas-1, basl-1, C02D4.9, C15C8.6, C15C8.8, C38D9.2, daf-5, daf-7, dat-1,
del-1, del-4, del-7, del-9, delm-1, delm-2, dnc-1, dop-2, dop-3, eat-16, egas-2, egas-3, egg-5, egl-10, egl-11, egl-12, egl-15, egl-2, egl-20, egl-24, egl-27, egl-28, egl-30, egl-31, egl-32,
egl-33, egl-36, egl-4, egl-40, egl-44, egl-46, egl-47, egl-49, egl-5, egl-50, egl-6, egl-7, egl-8, egl-9, F53F10.9, F54E4.4, flp-10, flp-11, flp-12, flp-13, flp-17, flp-18, flp-19, flp-21, flp-28,
flp-3, flp-33, flp-6, flr-1, gpa-11, gpa-13, gpa-14, gpa-15, gpa-16, gpa-3, gpa-4, gpa-5, gpa-6, gpa-7, gpa-8, hcf-1, ins-15, ins-16, ins-2, ins-25, ins-28, ins-3, ins-4, K11G12.9, lev-1,
lev-8, lig-4, lon-2, lov-1, M01A10.7, mec-10, mod-1, mod-5, nca-2, nlf-1, nlp-12, nlp-15, nlp-17, nlp-18, nlp-2, nlp-20, nlp-8, npr-1, npr-10, npr-11, npr-12, npr-3, npr-4, npr-9, ocr-3,
ocr-4, ocrl-1, octr-1, pmk-1, sem-4, ser-1, ser-2, ser-4, ser-5, ser-6, ser-7, snf-2, snf-4, snf-5, snf-7, sng-1, sup-9, syg-1, T01B6.1, T14B1.1, T19A6.1, tbh-1, tom-1, tph-1, trp-1,
trp-2, trpa-1, tyra-2, unc-105, unc-108, unc-115, unc-118, unc-127, unc-16, unc-29, unc-30, unc-34, unc-37, unc-40, unc-64, unc-68, unc-69, unc-75, unc-79, unc-8, unc-80, unc-86, unc-89, unc-9, unc-98,
vab-7, W07E11.1, ZK1010.t1, ZK1290.18

Phenotype: pausing variant
Animals exhibit variations in the amount of time spent in a paused state, which is neither moving forward or backward, compared to control animals.
Identifier: WBPhenotype:0002308
Parent terms: is a locomotion reduced
Child terms with annotated genes: fainter (5); pausing decreased (111); pausing increased (68)
